Organism: Homo sapiens
Source: ChEA3 tissue library, endocrine glands
Content: genes co-expressed with the factor in samples of this tissue

Co-expressed genes (300):
RP11-618M23.1, CTD-2351A8.1, CYB5AP5, VCX2, OR9L1P, MTATP6P9, OR6S1, POLR3GP2, RP11-448N11.1, OR10T1P, RP11-655G22.2, RP11-265D20.1, COPS8P3, RP11-361M10.4, RP11-417D4.1, RP11-393M18.5, DUTP3, LAMTOR3P1, FAM90A16, H3P41, MTND3P12, RP11-128A6.3, RP11-12D5.2, AC016908.1, FAT1P1,
MTCO1P47, SLC25A51P3, AF038458.4, RP11-59D5__B.3, HMGB1P25, CHMP1AP1, KATNBL1P1, RP11-746P2.6, RPL7P34, CTD-2320J21.1, DNAJA1P6, OR5B3, CYCSP17, FAM90A3, OR5AM1P, NANOGP6, CT45A9, PTCD2P1, OR4C14P, RP13-26D14.2, RP11-275O18.1, RPS15AP18, SNRPD2P2, BCL2L12P1, RPL23AP33,
RP1-62D2.4, OR5BS1, RP11-659P15.2, MEMO1P4, ACNATP, EIF4BP1, HNRNPFP1, RSL24D1P4, HSPE1P21, RP11-108B14.1, RP11-638L3.4, RP11-244B22.7, AC108059.1, RP11-793H4.1, KRTAP19-6, IMP3P2, KRT18P56, SNRPGP1, RP11-555K2.2, MESTP3, RP11-530I17.2, CT45A8, SNRPEP6, RPS3AP3, RP11-552J9.11,
RP11-241M13.2, KRT28, RP11-282M24.1, GYG1P2, RPL23AP12, RP11-366M4.2, RP11-122C5.2, AC005229.5, RP11-81H14.3, RP11-486E2.1, KB-1433G4.1, B3GALNT2P1, OR13K1P, RPS17P8, FCF1P8, RP11-98D18.7, FOXN3P1, OR51G2, FDX1P2, RP11-373A6.1, RP11-115A15.4, AP000859.4, NIFKP2, RP1-225L15.1, IGHVII-78-1,
BNIP3P36, RP11-145O15.2, RP11-89K18.1, RP11-452K12.6, VN2R3P, RP3-474G15.1, OR8Q1P, RP11-111F5.1, HES3, RP11-392L5.2, RP11-427E4.1, RP5-884C9.3, EXOSC3P2, MRPL57P1, ISCA1P3, OR51C1, NF1P5, BNIP3P35, HELT, AC003045.1, RP3-422G23.3, MTCYBP20, RP3-354J5.3, RP11-751L19.1, CTB-83J4.3,
RP11-286H14.1, VN1R38P, YY1P2, RPL19P1, NATP, RP11-272G22.1, RP11-278L15.4, RP5-1014O16.1, TRBV25OR9-2, RP11-561N12.8, RP5-865E18.2, KRTAP10-5, DAZ2, RPS29P2, KRTAP12-3, RP11-93B21.1, RP11-359P18.7, NIPA2P5, GAGE12H, MTND4P18, RP11-373D7.1, RP11-95P2.4, EIF4EBP2P3, AE000658.30, PHKG1P4,
IFNWP5, CTD-2272D18.2, RP13-650G11.1, RP11-486M3.2, SEPTIN14P21, FAM90A18, FAM90A19, MTCO3P28, RP3-344J20.1, MTCYBP29, ART2BP, OR9G9, OR51G1, CICP2, C1DP4, AC005357.1, AC079776.6, RP11-137F15.1, C20orf173, AP000889.2, OR5H6, SAPCD2P4, OR51F2, OR51F4P, RP11-737G21.1,
RP11-267M23.7, DEFB108E, CTD-2537L20.1, RP3-416J7.1, RP5-1003J2.4, AC010095.6, RP1-93L7.4, RP11-432M24.4, GSX1, RP4-552O12.1, TPM3P3, HSPA8P13, RP11-295P22.4, ARL2BPP3, RP11-365O16.1, LACTBL1, AC092162.2, OR4C9P, TRIM64C, RP11-715G15.2, RP11-467D10.2, RP11-622J9.1, RP11-127H13.1, OR4D7P, AC018512.1,
RP11-362I1.2, RP11-678B3.1, RP11-228G3.1, RP11-91I11.1, KRTAP21-3, OR1E3, OR2AM1P, RP11-28O3.1, RP3-406C18.1, OR5J1P, ELK2BP, GM2AP2, RP11-334E6.4, RP11-552E4.5, OR4B1, RPS23P4, BNIP3P6, AL133247.3, XXBAC-BPG299F13.16, WBP1LP4, PPP1R11P1, RP5-892F13.2, TUBB4BP6, RP11-1113L8.7, IGHVIII-44,
RP11-113D6.9, SFTPA3P, MTATP6P14, NDUFB4P10, SRSF1P1, CASKP1, RP11-179H18.8, NOTCH2P1, RP11-340M11.1, MTND3P6, SLC4A1APP2, RP11-510I6.3, RP11-320J16.1, VN1R17P, RP11-158O16.1, VN1R4, SIGLEC20P, DEFT1P2, GRAMD4P1, RP11-60E8.3, RP11-10A7.1, LLPHP1, RP11-524L6.4, IGHVIII-20-2, OR4C48P,
OR10D5P, ZYG11AP1, AC236040.1, OR5AS1, MTCO1P49, PPP1R26P3, RP11-441A11.1, AF228730.13, AL445183.1, RP11-101E5.2, RP11-20E23.1, RP11-266I3.8, RP11-5P18.3, RP3-425C14.7, RP11-500M10.1, TP53TG3HP, OR51H2P, AC139712.1, OR5H2, NKX1-1, KRTAP13-1, OR4C10P, RP11-291H24.1, BCRP9, HNRNPDLP3,
RP11-1267H10.1, RP11-196D18.2, RP11-134C1.1, RP11-298E10.1, RP5-1068B5.1, TRIM60P5Y, RP11-43A1.1, WBP1LP1, RP11-481A20.8, RP11-349A22.3, RP3-468B3.4, RP11-313I2.8, LCE6A, RP11-570J4.2, RP11-960H2.2, OR1M1, AC062016.3, RP3-388N15.2, RP11-56P9.4, OR4A42P, BOD1P1, IFNA12P, AC092570.1, OR4G3P, OR5I1

Transcription factor: GBX1 (gastrulation brain homeobox 1)
